# voltage-gated proton channel activity

Organism: Arabidopsis thaliana
Source: Gene Ontology annotations
Aspect: molecular function
Evidence codes: IBA biological aspect of ancestor; IEA electronic annotation

Enables the transmembrane transfer of a proton by a voltage-gated channel. A voltage-gated channel is a channel whose open state is dependent on the voltage across the membrane in which it is embedded.

Genes annotated directly (1):
- AT1G10800 (voltage-gated hydrogen channel-like protein): enables, IEA; IBA

Identifier: GO:0030171
Synonyms: voltage gated proton channel activity; voltage-dependent proton channel activity
Parent terms: is a proton channel activity; is a voltage-gated monoatomic cation channel activity
